GO term: nucleus (part 6 of 6)
Species: Schizosaccharomyces pombe
Database: Gene Ontology annotations
Description: A membrane-bounded organelle of eukaryotic cells in which chromosomes are housed and replicated. In most cells, the nucleus contains all of the cell's chromosomes except the organellar chromosomes, and is the site of RNA synthesis and processing. In some species, or in specialized cell types, RNA metabolism or DNA replication may be absent.
Identifier: GO:0005634
Synonyms: cell nucleus
Parent terms: is a intracellular membrane-bounded organelle
Child terms with annotated genes: nuclear envelope (175); nuclear microtubule (1); nuclear lumen (689); nuclear inclusion body (22); nucleus leading edge (8); mitotic nuclear bridge (9); nuclear protein-containing complex (739); ascospore-type prospore nucleus (2)
Aspect: cellular component
Evidence codes: EXP inferred from experiment; HDA high-throughput direct assay; IBA biological aspect of ancestor; IC inferred by curator; IDA direct assay; IEA electronic annotation; IGI genetic interaction; IMP mutant phenotype; IPI physical interaction; ISM sequence model; ISO sequence orthology; ISS sequence or structural similarity; NAS non-traceable author statement; TAS traceable author statement

Genes annotated directly, continued:
- taf3: is active in, HDA PMID:16823372 | located in, IEA
- taf4: is active in, HDA PMID:16823372 | located in, IEA
- taf5: is active in, HDA PMID:16823372 | located in, ISS; IEA
- taf6: is active in, HDA PMID:16823372 | located in, IEA
- taf7: is active in, IDA PMID:10388808; HDA PMID:16823372 | located in, IEA
- taf9: is active in, HDA PMID:16823372 | located in, ISS; IEA
- tal1: is active in, HDA PMID:16823372; IBA
- tan1: is active in, ISO; IBA
- tap42 (TAP42-like family protein): is active in, HDA PMID:16823372
- tas3 (RITS complex subunit 3): is active in, HDA PMID:16823372 | located in, IEA
- taz1: is active in, HDA PMID:16823372; EXP (existence overlaps mitotic S phase) PMID:20661445 | located in, IEA
- tbf1: is active in, HDA PMID:16823372; IDA PMID:19074598 | located in, IEA
- tbp1: is active in, HDA PMID:16823372 | located in, IEA
- tca17: is active in, HDA PMID:16823372
- tcb2: is active in, HDA PMID:16823372
- tcg1: is active in, NAS | located in, IEA
- tdp1: is active in, HDA PMID:16823372; IBA | located in, IEA
- teb1: is active in, HDA PMID:16823372; IDA PMID:23314747 | located in, IEA
- tfa1 (transcription factor TFIIE subunit Tfa1): is active in, HDA PMID:16823372 | located in, IEA
- tfa2: is active in, HDA PMID:16823372 | located in, IEA
- tfb4: is active in, HDA PMID:16823372 | located in, IEA
- tfb5: is active in, HDA PMID:16823372 | located in, IEA
- tfb6: is active in, HDA PMID:16823372
- tfg1: is active in, HDA PMID:16823372 | located in, IEA
- tfg2 (transcription factor TFIIF complex beta subunit Tfg2): is active in, HDA PMID:16823372 | located in, IEA
- tfg3: is active in, IDA PMID:15616156; HDA PMID:16823372; IBA
- tfs1 (transcription elongation factor Tfs1): is active in, HDA PMID:16823372; IDA (existence overlaps cellular response to thiabendazole) PMID:37052630; IDA (existence overlaps mitotic cell cycle phase) PMID:37052630; IBA | located in, IEA
- tfx1: is active in, HDA PMID:16823372; IBA | located in, IEA
- tgd1: is active in, HDA PMID:16823372 | located in, IEA
- tgs1: is active in, HDA PMID:16823372; IBA
- thc1: is active in, HDA PMID:16823372
- the13: is active in, HDA PMID:16823372
- the4: is active in, HDA PMID:16823372 | located in, IEA
- thg1: is active in, HDA PMID:16823372
- thi2: is active in, HDA PMID:16823372 | located in, IEA
- thi20: is active in, HDA PMID:16823372 | located in, IEA
- thi5: is active in, IDA (existence overlaps mitotic G2 cell cycle arrest in response to glucose starvation) PMID:16874521; IDA (existence overlaps meiotic cell cycle) PMID:16874521; IDA (existence overlaps single-celled organism vegetative growth phase) PMID:16874521; IBA | located in, IEA
- tho1: is active in, HDA PMID:16823372
- tho2: is active in, HDA PMID:16823372 | located in, IEA
- tho4: is active in, HDA PMID:16823372; IBA
- tho5: is active in, HDA PMID:16823372 | located in, IEA
- tho7: is active in, HDA PMID:16823372 | located in, IEA
- thp1: is active in, HDA PMID:16823372 | located in, IEA
- tht2: is active in, HDA PMID:16823372 | located in, IEA
- tif1102: is active in, HDA PMID:16823372; IBA | located in, IEA
- tif471: is active in, IDA PMID:24818994
- tif51: is active in, HDA PMID:16823372
- tif512: is active in, HDA PMID:16823372 | located in, IEA
- tif6: is active in, HDA PMID:16823372; IBA
- tip41: is active in, HDA PMID:16823372 | located in, IEA
- tkt1 (transketolase): is active in, HDA PMID:16823372
- tls1: is active in, HDA PMID:10759889; HDA PMID:16823372 | located in, IEA
- tma19: is active in, HDA PMID:16823372
- tmp1 (thymidylate kinase Tmp1): is active in, HDA PMID:16823372; IBA
- toa1: is active in, HDA PMID:16823372 | located in, IEA
- toa2: is active in, HDA PMID:16823372 | located in, IEA
- toe1: is active in, HDA PMID:16823372; IBA | located in, IEA
- toe2: is active in, HDA PMID:16823372 | located in, IEA
- toe3 (transcription factor): is active in, HDA PMID:16823372; IBA | located in, IEA
- toe4: is active in, HDA PMID:16823372; IBA | located in, IEA
- tol1: is active in, HDA PMID:16823372
- top1: is active in, HDA PMID:16823372; IDA (existence overlaps meiotic prophase II) PMID:20970342; IDA (existence overlaps meiotic metaphase II) PMID:20970342; IDA (existence overlaps meiotic telophase II) PMID:20970342; 1 more | located in, IEA
- top2: is active in, IDA PMID:1332977; HDA PMID:16823372; IBA | located in, EXP PMID:28552615; IEA
- top3: is active in, IDA PMID:12724426; IBA
- tor2: is active in, IDA PMID:26912660; IBA | part of, IDA PMID:26912660
- tos4: is active in, IDA (existence overlaps mitotic S phase) PMID:19487461; IDA (existence overlaps mitotic S phase) PMID:31719112; IDA (existence overlaps cellular response to hydroxyurea) PMID:31719112 | located in, EXP PMID:16823372; IEA
- tpr1: is active in, HDA PMID:16823372 | located in, IEA
- tps1: located in, EXP PMID:16823372; IEA
- tps2: is active in, HDA PMID:16823372 | located in, IEA
- tpx1: is active in, HDA PMID:16823372 | located in, IEA
- tri1: is active in, EXP PMID:24095277; IBA
- trm1 (tRNA (guanine-N2)-dimethyltransferase Trm1): is active in, HDA PMID:16823372; IBA | located in, EXP PMID:37805140; IEA
- trm10: is active in, HDA PMID:16823372; IBA | located in, ISS; IEA
- trm11: is active in, HDA PMID:16823372 | located in, IEA
- trm112: is active in, HDA PMID:16823372; IBA | located in, IEA
- trm12: is active in, HDA PMID:16823372 | located in, IEA
- trm13: is active in, HDA PMID:16823372
- trm141: is active in, HDA PMID:16823372 | located in, IEA
- trm2: is active in, HDA PMID:16823372
- trm401: is active in, HDA PMID:16823372; IBA | located in, IEA
- trm402: is active in, HDA PMID:16823372; IBA | located in, IEA
- trm44: is active in, HDA PMID:16823372
- trm5 (tRNA (guanine) methyltransferase Trm5): is active in, HDA PMID:16823372 | located in, IEA
- trm6: is active in, HDA PMID:16823372; IBA | located in, IEA
- trm61: is active in, HDA PMID:16823372; IBA | located in, IEA
- trm732: is active in, HDA PMID:16823372 | located in, IEA
- trm734: is active in, HDA PMID:16823372 | located in, IEA
- trm8: is active in, HDA PMID:16823372 | located in, IEA
- trm82: is active in, HDA PMID:16823372; IBA | located in, IEA
- trm9: is active in, HDA PMID:16823372; IBA | located in, IEA
- trr1: is active in, HDA PMID:16823372
- trs23: is active in, HDA PMID:16823372 | located in, IEA
- trs31: is active in, HDA PMID:16823372
- trs65: is active in, HDA PMID:16823372 | located in, IEA
- trs8501: is active in, HDA PMID:16823372
- trt1: is active in, HDA PMID:16823372 | located in, IEA
- trx1: is active in, HDA PMID:16823372
- trz1: is active in, HDA PMID:16823372; IDA PMID:21208191 | located in, IEA
- tsc2: is active in, HDA PMID:16823372 | located in, IEA
- tsn1: is active in, HDA PMID:16823372; IBA | located in, IEA
- tsr1: is active in, HDA PMID:16823372 | located in, IEA
- tsr2: is active in, HDA PMID:16823372; IBA | located in, IEA
- tsr401: is active in, HDA PMID:16823372
- tsr402: is active in, HDA PMID:16823372; IBA
- tti2: is active in, HDA PMID:16823372 | located in, IEA
- tup11: is active in, HDA PMID:16823372; IBA | located in, NAS PMID:15632072; IEA
- tup12: is active in, HDA PMID:16823372; IBA | located in, NAS PMID:15632072; EXP PMID:17028240; IEA
- txc1 (poteasome interacting protein Txc1): is active in, HDA PMID:16823372; IDA PMID:21091378; IBA | located in, IEA
- txl1: is active in, HDA PMID:16823372; IDA PMID:17476701; IDA PMID:24268782 | located in, IEA
- tyw3: is active in, HDA PMID:16823372
- uaf2: is active in, HDA PMID:16823372 | located in, IEA
- uap1: is active in, HDA PMID:16823372 | located in, IEA
- uap56: is active in, IDA PMID:15990877; HDA PMID:16823372 | located in, IEA
- uba1: is active in, HDA PMID:16823372; IDA PMID:9168469; IBA | located in, IEA
- uba2: is active in, HDA PMID:16823372
- uba3: is active in, HDA PMID:16823372; IBA
- uba42: is active in, HDA PMID:16823372
- uba5: is active in, HDA PMID:16823372 | located in, IEA
- ubc1: is active in, HDA PMID:16823372 | located in, IEA
- ubc11: is active in, HDA PMID:16823372; IBA
- ubc12: is active in, HDA PMID:16823372
- ubc13: is active in, HDA PMID:16823372; IBA | located in, ISS; IEA
- ubc4 (ubiquitin-conjugating enzyme Ubc4): is active in, HDA PMID:16823372; IDA PMID:21324894
- ubc7 (ubiquitin-conjugating enzyme Ubc7): is active in, HDA PMID:16823372
- ubi2: is active in, HDA PMID:16823372; IBA | located in, IEA
- ubi3: is active in, HDA PMID:16823372; IBA | located in, IEA
- ubp10: is active in, HDA PMID:16823372; IBA | located in, IEA
- ubp12: is active in, HDA PMID:16823372; HDA PMID:20838651; IDA PMID:27151298 | located in, IEA
- ubp14 (ubiquitin hydrolase Ubp14): is active in, HDA PMID:16823372; IBA
- ubp15: is active in, HDA PMID:16823372; HDA PMID:20838651; IDA PMID:27151298; IBA | located in, EXP PMID:11919719; IEA
- ubp16: is active in, HDA PMID:16823372; IBA
- ubp3: is active in, HDA PMID:16823372; IBA
- ubp5: is active in, HDA PMID:16823372; IBA | located in, IEA
- ubp6: is active in, HDA PMID:16823372 | located in, IEA
- ubp8: is active in, HDA PMID:16823372; IBA | located in, EXP PMID:20838651; IEA
- ubp9: is active in, HDA PMID:16823372; HDA PMID:20838651; IBA | located in, IEA
- ubr1: is active in, NAS
- ubr11: is active in, IDA PMID:22226946
- ubx4: is active in, HDA PMID:10759889; HDA PMID:16823372; IBA | located in, IEA
- uch1: is active in, HDA PMID:16823372; HDA PMID:20838651
- uch2: is active in, HDA PMID:16823372; HDA PMID:20838651 | located in, IEA
- uck2: is active in, HDA PMID:16823372
- ucp6: is active in, HDA PMID:16823372 | located in, IEA
- ufd1: is active in, HDA PMID:16823372
- ufd2: is active in, HDA PMID:10759889; IBA | located in, IEA
- ugp1: is active in, HDA PMID:16823372 | located in, IEA
- ulp1: is active in, IDA (existence overlaps mitotic M phase) PMID:11884512; IDA PMID:24818994; IBA
- ulp2: is active in, HDA PMID:16823372; IBA | located in, IEA
- ump1: is active in, HDA PMID:16823372; IBA | located in, IEA
- ung1: is active in, IDA PMID:12810074; IBA | located in, IEA
- ura4: is active in, HDA PMID:16823372
- ura5: is active in, HDA PMID:16823372
- ura6: is active in, HDA PMID:16823372; IBA | located in, IEA
- urb1: is active in, HDA PMID:16823372
- ure4: is active in, HDA PMID:16823372 | located in, IEA
- ure7: is active in, HDA PMID:16823372 | located in, IEA
- urg1: is active in, HDA PMID:16823372 | located in, IEA
- urg2: is active in, HDA PMID:16823372 | located in, IEA
- urg3: is active in, HDA PMID:16823372
- urh1 (uridine ribohydrolase): is active in, HDA PMID:16823372 | located in, IEA
- urh2: is active in, HDA PMID:16823372
- urk1: is active in, HDA PMID:16823372 | located in, IEA
- urm1: is active in, HDA PMID:16823372; IBA
- uro1: is active in, HDA PMID:16823372 | located in, IEA
- usp101: is active in, HDA PMID:16823372 | located in, IEA
- usp102: is active in, HDA PMID:16823372
- usp103: is active in, HDA PMID:16823372 | located in, IEA
- usp107: is active in, HDA PMID:16823372 | located in, IEA
- usp109: is active in, HDA PMID:16823372 | located in, IEA
- utp11: is active in, HDA PMID:16823372
- utp14: is active in, HDA PMID:16823372
- utp16: is active in, HDA PMID:16823372
- utp20: is active in, HDA PMID:16823372
- utp21: is active in, HDA PMID:16823372
- utp22: is active in, HDA PMID:16823372
- utp24: is active in, HDA PMID:16823372
- utp25: is active in, HDA PMID:16823372
- utp3: is active in, HDA PMID:16823372 | located in, IEA
- utp4: is active in, HDA PMID:16823372
- utp5 (U3 snoRNP-associated protein Utp5): is active in, HDA PMID:16823372
- utp502 (ribonucleoprotein complex protein Utp502): is active in, HDA PMID:16823372 | located in, IEA
- utp6: is active in, HDA PMID:16823372
- uve1 (endonuclease Uve1): is active in, IDA PMID:10766807; HDA PMID:16823372; IBA
- uvi31: is active in, HDA PMID:16823372 | located in, IEA
- vam6: is active in, HDA PMID:16823372
- vas2: is active in, HDA PMID:16823372 | located in, IEA
- vid21: is active in, HDA PMID:16823372 | located in, IEA
- vma10: is active in, HDA PMID:16823372
- vma7: is active in, HDA PMID:16823372
- vps16: is active in, HDA PMID:16823372
- vps17: is active in, HDA PMID:16823372 | located in, IEA
- vps25: is active in, HDA PMID:16823372
- vps29: is active in, HDA PMID:16823372 | located in, IEA
- vps3 (GTPase regulator Vps3): is active in, HDA PMID:16823372
- vps4: is active in, HDA PMID:16823372
- vps45: is active in, HDA PMID:16823372 | located in, IEA
- vps51: is active in, HDA PMID:16823372 | located in, IEA
- vps71: is active in, HDA PMID:16823372 | located in, IEA
- vrp1: is active in, HDA PMID:16823372
- wat1: is active in, HDA PMID:16823372 | located in, IEA
- wbp4: is active in, HDA PMID:16823372 | located in, IEA
- wdr21: is active in, HDA PMID:16823372 | located in, IEA
- wdr44: is active in, HDA PMID:16823372 | located in, IEA
- wdr7: is active in, HDA PMID:16823372 | located in, IEA
- wdr70: is active in, IDA PMID:27098497; IBA
- wdr74: is active in, HDA PMID:16823372
- wdr8: is active in, HDA PMID:16823372; HDA (existence overlaps mitotic interphase) PMID:22146723; IDA PMID:25987607
- wdr83 (WD repeat-containing protein): is active in, HDA PMID:16823372 | located in, IEA
- wee1: is active in, IDA (existence overlaps mitotic G2 phase) PMID:19474789; IBA | located in, IEA
- whi5: is active in, HDA PMID:16823372; IBA | located in, IEA
- wis2: is active in, HDA PMID:16823372
- wos2: is active in, IDA PMID:10581266; HDA PMID:16823372; IBA
- wpl1: is active in, HDA PMID:10759889; HDA PMID:16823372 | located in, IEA
- wss1: is active in, HDA PMID:16823372; IBA | located in, IEA
- wss2: is active in, HDA PMID:16823372 | located in, IEA
- wwm1 (protein wwm1): is active in, HDA PMID:16823372 | located in, IEA
- xan1: is active in, HDA PMID:16823372
- xap5: is active in, HDA PMID:16823372; IBA | located in, IEA
- xks1: is active in, HDA PMID:16823372
- xlf1: is active in, HDA PMID:16823372 | located in, IEA
- xrc4: is active in, HDA PMID:16823372; IDA PMID:24847916 | located in, IDA PMID:24847916; IEA
- yaf9: is active in, HDA PMID:16823372; IBA | located in, IEA
- yak3: is active in, HDA PMID:16823372
- yar1: is active in, HDA PMID:16823372 | located in, IEA
- yfh7: is active in, HDA PMID:16823372 | located in, IEA
- yhb1: is active in, HDA PMID:16823372 | located in, IEA
- yip11: is active in, HDA PMID:16823372; IBA | located in, EXP PMID:10749973; IEA
- yip12: is active in, HDA PMID:16823372; IBA | located in, IEA
- yox1: is active in, HDA PMID:16823372; IPI with nrm1 PMID:19714215 | located in, IEA
- ypa1: is active in, HDA PMID:16823372; IBA | located in, IEA
- ypt1: is active in, HDA PMID:16823372
- ypt2: is active in, HDA PMID:16823372
- ypt3: is active in, HDA PMID:16823372 | located in, IEA
- ypt4: is active in, HDA PMID:16823372
- ypt5: is active in, HDA PMID:16823372
- ypt71: is active in, HDA PMID:16823372
- ysa1: is active in, HDA PMID:16823372; IBA | located in, IEA
- ysh1 (cleavage and polyadenylation specificity factor complex endoribonuclease subunit Ysh1): is active in, HDA PMID:16823372 | located in, NAS PMID:33711009; IEA
- yth1: is active in, HDA PMID:16823372 | located in, NAS PMID:33711009; IEA
- ytm1: is active in, HDA PMID:16823372 | located in, IEA
- zas1: is active in, HDA PMID:16823372; IDA (existence overlaps mitotic M phase) PMID:29735745; IDA (existence overlaps mitotic interphase) PMID:29735745 | located in, IEA
- zfs1: is active in, IDA (existence overlaps cellular response to nitrogen starvation) PMID:8534915; IDA (existence overlaps single-celled organism vegetative growth phase) PMID:8534915 | located in, IEA
- zip1: is active in, HDA PMID:16823372; IDA (existence overlaps cellular response to sulfur starvation) PMID:28388826; IBA | located in, IEA
- zpr1: is active in, HDA PMID:16823372; IBA | located in, ISS; IEA
- zta1: is active in, HDA PMID:16823372 | located in, IEA
- zym1: is active in, HDA PMID:16823372 | located in, IEA

Genes annotated directly: located in, IEA (127):
elf1, sap14, pwi1, dip1, kap109, mfr1, omh6, abz1, not2, pha2, tfb1, cmb1, sum1, cdc23, mot2, gon7, tho3, rsp1, taf1, mta1, efm6, taf13, ino80, php3, mug151,
ecl3, cdc12, rpt5, tfb2, nup120, hot13, SPOM_SPBC428.12C, rxt3, cdc20, byr3, mhf1, vps32, not3, taf8, mtx1, air1, lys7, osm1, ten1, med6, swc2, rrg8, sgt2, mad2, cwf19,
sus1, met26, nud3, rpp1, cdc28, SPOM_SPAC1039.08, spp42, sua5, slx1, ppk33, nxt1, not1, ppk26, mug191, ebs1, bqt2, SPOM_SPCC23B6.02C, btf3, csc1, par1, srb4, rae1, tpz1, rpa2, mis12,
asn1, eca39, spc7, sds3, SPOM_SPAC29B12.14C, ure6, any1, hem15, sec1, coa4, omh4, ies6, pop5, SPOM_SPAC11D3.11C, syf2, SPOM_SPBC337.11, rpt3, coa6, taf51, cyp7, SPOM_SPBC1347.09, met8, rga2, SPOM_SPAC27D7.09C, tif308,
caf1, SPOM_SPAPB1A11.03, spo7, tit1, pop2, rrg9, mug170, rqt3, cwf14, gid10, SPOM_SPBC1348.15, dim1, sld3, egd2, pof4, rav1, SPOM_SPAC17A2.07C, ssr2, nup131, cwf11, cwf25, car2, noc4, grx3, caf16,
cut9, nup155

Genes annotated directly: is active in, IBA | located in, IEA (45):
mbx1, prp39, dal81, ksp1, pus3, ccp1, pho7, cbh2, ned1, bip1, reb1, laf1, tel1, arp10, ubi5, SPOM_SPCC18.03, SPOM_SPCC584.03C, SPOM_SPAC3C7.04, thi1, mat1-Mc, spd2, ldb1, gtr1, sre2, hst2,
rhp42, ubi1, kap95, srb10, maf1, rhp1602, ipk1, ark1, rex4, srb11, usp108, mgs1, msc1, ago1, srb8, ubi4, pabp, snf5, nto1, ccr4

Genes annotated directly: is active in, ISO (21):
- ade5 (phosphoribosylglycinamide formyltransferase)
- akr7 (pyridoxal reductase)
- gor2 (glyoxylate reductase)
- guk1 (guanylate kinase)
- hgh1 (protein hgh1)
- hpt1 (xanthine phosphoribosyltransferase)
- iqw1 (WD repeat-containing protein)
- pan6 (pantoate--beta-alanine ligase Pan6)
- pus9 (tRNA pseudouridylate synthase)
- qns1 (glutamine-dependent NAD(+) synthetase)
- rio1 (RIO family protein kinase)
- rnh201 (ribonuclease H2 complex subunit Rnh201)
- rtt106 (histone H3.3 H4 heterotetramer chaperone Rtt106)
- SPOM_SPAC56E4.03 (aromatic aminotransferase)
- SPOM_SPAC57A7.07C (homocysteine methyltransferase)
- SPOM_SPBC1773.13 (aromatic aminotransferase)
- SPOM_SPCC569.07 (aromatic aminotransferase)
- ubc15 (ubiquitin-conjugating enzyme Ubc15)
- ura2 (dihydroorotase Ura2)
- wwm2 (protein wwm2)
- wwm3 (protein wwm3)

Genes annotated directly: is active in, IBA (86):
- act1 (actin)
- apc11 (anaphase-promoting complex ubiquitin -protein ligase E3 subunit Apc11)
- bag102 (BAG family molecular chaperone regulator Bag102)
- cek1 (serine/threonine protein kinase Cek1)
- cig1 (G1/S-specific B-type cyclin Cig1)
- cip1 (RNA-binding protein Cip1)
- cip2 (RNA-binding protein Cip2)
- cki1 (serine/threonine protein kinase (CK1 family) Cki1)
- cki2 (serine/threonine protein kinase (CK1 family) Cki2)
- cki3 (serine/threonine protein kinase (CK1 family) Cki3)
- cmk2 (MAPK-activated protein kinase Cmk2)
- cpc2 (40S ribosomal protein RACK1)
- cul1 (cullin 1)
- cul3 (cullin 3)
- dbp5 (ATP-dependent RNA helicase Dbp5)
- dca7 (WD repeat-containing protein)
- elp3 (elongator complex histone acetyltransferase subunit Elp3)
- exo2 (exonuclease II Exo2)
- fyv7 (rRNA processing protein Fyv7)
- gad8 (serine/threonine protein kinase (AGC family) Gad8)
- gar2 (nucleolin)
- gcn2 (eIF2 alpha kinase Gcn2)
- gpd2 (glycerol-3-phosphate dehydrogenase Gpd2)
- hen1 (S-adenosylmethionine-dependent methyltransferase)
- hmo1 (upstream binding transcription factor, RNA polymerase I specific, Hmo1)
- hri1 (eIF2 alpha kinase Hri1)
- hri2 (eIF2 alpha kinase Hri2)
- hrk1 (haspin-like kinase Hrk1)
- htr11 (serine protease)
- jmj1 (histone demethylase Jmj1)
- kcs1 (inositol polyphosphate kinase)
- mat3-Mc (mating type M-specific HMG-box DNA-binding transcription factor Mc at silenced MAT3 locus)
- mde3 (serine/threonine protein kinase Mde3)
- mix17 (CHCH domain-containing protein)
- mob2 (protein kinase activator Mob2)
- msh1 (mismatch repair ATPase msh1)
- nda2 (tubulin alpha 1)
- nnk1 (serine/threonine protein kinase Nnk1)
- nop4 (RNA-binding protein)
- oga1 (protein stm1)
- pas1 (cyclin Pas1)
- pit1 (serine/threonine protein kinase Pit1)
- pnu1 (endodeoxyribonuclease Pnu1)
- pof10 (F-box/WD repeat protein Pof10)
- ppk14 (serine/threonine protein kinase Ppk14)
- ppk15 (serine/threonine protein kinase Ppk15)
- ppk18 (serine/threonine protein kinase Ppk18)
- ppk22 (serine/threonine protein kinase Ppk22)
- ppk24 (serine/threonine protein kinase Ppk24)
- ppk31 (serine/threonine protein kinase Ppk31)
- rmt3 (ribosomal protein arginine N-methyltransferase Rmt3)
- rnc1 (RNA-binding protein Rnc1)
- rpn9 (19S proteasome regulatory subunit Rpn9)
- rps3
- sce3 (translation initiation factor)
- shd1 (Sla1 family protein Shd1)
- sks2 (ribosome-associated molecular chaperone Sks2)
- snd1 (tudor domain and nuclease, Snd1)
- spa1 (ornithine decarboxylase antizyme spa1)
- SPBC460.02c
- SPOM_SPAC12G12.16C (XP-G family Fen1-like nuclease)
- SPOM_SPAC22E12.18 (uncharacterized protein)
- SPOM_SPAC23C4.09C (chaperonin-containing T-complex associated protein)
- SPOM_SPAC29A4.02C (translation elongation factor EF-1 gamma subunit)
- SPOM_SPAC2F3.16 (ubiquitin-protein ligase E3)
- SPOM_SPAC31A2.10 (Ran GTPase binding protein)
- SPOM_SPCC1183.02 (glutathione S-transferase)
- SPOM_SPCC4G3.12C (ubiquitin-protein ligase E3)
- SPOM_SPCC63.13 (DNAJ (Hsp40) chaperone family protein)
- sqs1 (G-patch and R3H domain-containing protein)
- ssa1 (heat shock protein Ssa1)
- stb3 (DNA-binding transcription factor Stb3)
- sum3 (translation initiation RNA helicase Sum3)
- tlh1 (RecQ type DNA helicase)
- tlh2 (RecQ type DNA helicase Tlh1)
- tor1 (TORC2 serine/threonine protein kinase Tor1)
- tra2 (phosphatidylinositol kinase-like protein Tra2)
- trl1 (tRNA ligase Trl1)
- ubc14 (ubiquitin conjugating enzyme Ubc14)
- ubp11 (ubiquitin hydrolase Ubp11)
- ubp7 (ubiquitin hydrolase Ubp7)
- ubx2 (UBX domain protein Ubx2)
- ubx3 (UBX domain-containing protein Ubx3)
- vid27 (WD repeat protein, Vid27 family, conserved in fungi and plants)
- whi2 (phosphatase activator)
- ypa2 (serine/threonine-protein phosphatase 2A activator 2)

Genes annotated directly: located in, ISS; IEA (20):
SPOM_SPAC521.03 rpl501 fum1 lsm2 rkr1 rpl1101 dad3 lsm1 rhp14 eaf1 rpl502 sgf11 dad4 spc19 wip1 SPOM_SPBC1348.09 cwf22 duo1 rpl402 rpl1102

Genes annotated directly: is active in, IC | located in, IEA (7):
fta4 mis6 moa1 mot1 ndc80 nuf2 SPOM_SPBC1348.12

Genes annotated directly: is active in, ISO; IBA | located in, IEA (6):
- iwr1 (RNA polymerase II nuclear import protein Iwr1)
- tsr3 (SSU-rRNA maturation protein Tsr3)
- adn3 (transcription factor Adn3)
- adi1 (acireductone dioxygenase family protein)
- mdn1 (midasin)
- adn2 (transcription factor)

Genes annotated directly: is active in, ISO | located in, IEA (12):
- aif1 (flavoprotein)
- cms1 (U3-containing 90S preribosome complex subunit)
- dus1 (tRNA dihydrouridine synthase Dus1)
- mri1 (methylthioribose-1-phosphate isomerase)
- nce103 (carbonate dehydratase)
- pik1 (1-phosphatidylinositol 4-kinase Pik1)
- pof3 (F-box protein Pof3)
- rli1 (Fe-sulfur ATPase Rli1)
- rmi1 (RecQ mediated genome instability protein Rmi1)
- rmr1 (meiotic recombination protein)
- utr4 (methionine salvage haloacid dehalogenase-like hydrolase)
- yih1 (protein Yih1)

Genes annotated directly: is active in, ISS (8):
bop1, eri1, gem7, hem3, SPOM_SPAC6F6.19, SPOM_SPBC20F10.03, tpt1, xdj1

Genes annotated directly: is active in, IBA | located in, ISS; IEA (6):
rhp18, def1, nfs1, dpb3, tra1, SPOM_SPBC3F6.01C

Shown not to apply (11):
- csx1 (RNA-binding protein Csx1): is active in, IDA PMID:14633985
- dri1 : is active in, EXP PMID:33946513
- kin1 (MARK/PAR-1 kinase Kin1): is active in, IDA PMID:20624220
- mak1 (phosphorelay sensor kinase Mak1): is active in, IDA PMID:20919928
- mak2 (phosphorelay sensor kinase Mak2): is active in, IDA PMID:20919928
- mak3 (phosphorelay sensor kinase Mak3): is active in, IDA PMID:20919928
- mto1 (gamma tubulin complex linker Mto1): is active in, IDA PMID:31483748
- nrd1 (RNA-binding protein Nrd1): is active in, IDA PMID:15277777
- pyp1 (protein tyrosine phosphatase Pyp1): is active in, IDA PMID:10233152
- pyp2 (protein tyrosine phosphatase Pyp2): is active in, IDA PMID:10233152
- tel2 (TTT co-chaperone complex LRR repeat subunit Tel2): is active in, IDA PMID:34686329

Complexes and other annotated entities (17):
- ATR-ATRIP DNA damage-sensing kinase complex: located in, NAS PMID:10559981
- Cleavage and polyadenylation specificity factor complex: located in, NAS PMID:33711009
- COMPASS complex: located in, NAS PMID:25356590
- CYP8-TUP11/12 corepressor complex: located in, NAS PMID:15632072
- DBF4-dependent hsk1 kinase complex: located in, IDA PMID:10409743
- DNA ligase IV complex: located in, IDA PMID:24847916
- DNA replication factor C complex, ctf18 variant: located in, NAS PMID:20505337
- DNA-directed RNA polymerase II complex: located in, NAS PMID:19458260
- DNA-directed RNA polymerase III complex: located in, NAS PMID:16877568
- General transcription factor TFIIIC complex: located in, NAS PMID:23921640
- MCM complex: located in, IEA
- MRN double-strand break repair complex: located in, NAS PMID:22705791
- Nuclear mitotic cohesin complex: located in, NAS PMID:11069892
- Nuclear origin recognition complex: located in, NAS PMID:11850415
- PCNA homotrimer: located in, NAS PMID:8663159
- RNA-directed RNA polymerase complex: located in, NAS PMID:15607976
- SPT4-SPT5 transcription elongation factor complex: located in, NAS PMID:19460865

Further genes annotated to more specific terms (163):
dbp9, mug103, pwp2, ftm6, psk1, nup184, rpl3402, nup132, ker1, SPOM_SPAC1B9.03C, rpl35A02, uap2, meu18, rps402, ski2, pom152, rpl1602, rpl35, utp15, cbf5, rpl702, nup82, loc1, SPOM_SPAC683.02C, nem2,
rps2, psd2, rps5, SPOM_SPCC1919.04, pop6, sad1, nop10, rpl2002, llp1, utp23, nup60, osh2, nsp1, cut11, dli1, saf3, man1, utp18, mni1, cwh43, noc201, did2, utp7, SPOM_SPCC70.04C, les1,
did4, mcp60, ftm3, csc3, ftm2, iss10, rlp7, ssm4, adf1, rrp15, dbp3, ani2, nuc1, rpl1201, nop12, cmp7, cif1, vps20, srp40, doa10, rsa3, rpl3201, tht1, mis19, mis20,
nvj2, rrp1402, nog1, nup40, srp68, acr1, sec63, lnp1, nup97, zrg17, pop4, sen54, pof5, kms1, vps60, upf3, bqt3, ftm7, alg14, cay1, ucp12, utp10, sck2, rps13, snu13,
pbr1, pga2, yop1, sen2, ept1, tma23, lem2, tts1, meu14, sgd1, rrp40, nup189, sen34, ish1, rok1, pmr1, rrp5, ltc2, hmg1, mrh5, mip1, brr6, elo2, SPOM_SPAC144.01, ima1,
ckn1, nup124, vps24, apc14, csc2, upf2, utp13, rng2, SPOM_SPAC8F11.04, fma1, rrp16, SPOM_SPAC18B11.03C, prh1, rpl1603, pom34, spb4, rps2402, bmc1, wtf25, dnt1, rcl1, nan1, rpl29, rpl22, urb2,
scs22, rna4, rtn1, bud22, utp8, rps2802, cxr1, apq12, ptp4, wdr55, sif2, sbp1, SPOM_SPCC1827.05C
